Compound: testosterone propionate
Species: Homo sapiens
Database: DSigDB
Evidence: ChEMBL activity

Targets (1):
- TSHR (thyroid stimulating hormone receptor): Potency 15848.9 nM
